Organism: Pseudomonas aeruginosa PAO1
Source: Gene Ontology annotations
Aspect: biological process
Evidence codes: IBA biological aspect of ancestor

Genes annotated directly (1):
- fhp (flavohemoprotein): involved in, IBA

GO term: cellular response to nitrosative stress
Any process that results in a change in state or activity of a cell (in terms of movement, secretion, enzyme production, gene expression, etc.) as a result of a nitrosative stress stimulus. Nitrosative stress is a state often resulting from exposure to high levels of nitric oxide (NO) or the highly reactive oxidant peroxynitrite, which is produced following interaction of NO with superoxide anions.
Identifier: GO:0071500
Parent terms: is a response to nitrosative stress; is a cellular response to chemical stress
